# G36191CD

Organism: Homo sapiens
Source: Enrichr library GlyGen Glycosylated Proteins 2022
Set type: proteins carrying a glycan
Resource: https://www.glygen.org/

Genes (31):
- APCS (amyloid P component, serum)
- ORM2 (orosomucoid 2)
- JCHAIN (joining chain of multimeric IgA and IgM)
- FGG (fibrinogen gamma chain)
- LCAT (lecithin-cholesterol acyltransferase)
- EPO (erythropoietin)
- ALPI (alkaline phosphatase, intestinal)
- TFRC (transferrin receptor)
- CD40LG (CD40 ligand)
- SELL (selectin L)
- VWF (von Willebrand factor)
- REN (renin)
- ITGA5 (integrin subunit alpha 5)
- CD4 (CD4 molecule)
- PTPRC (protein tyrosine phosphatase receptor type C)
- TF (transferrin)
- FN1 (fibronectin 1)
- PLG (plasminogen)
- NAGA (alpha-N-acetylgalactosaminidase)
- FGA (fibrinogen alpha chain)
- MMP1 (matrix metallopeptidase 1)
- CGA (glycoprotein hormones, alpha polypeptide)
- IFNG (interferon gamma)
- CGB3 (chorionic gonadotropin subunit beta 3)
- FGB (fibrinogen beta chain)
- CEL (carboxyl ester lipase)
- PSAP (prosaposin)
- CD59 (CD59 molecule (CD59 blood group))
- SERPINA1 (serpin family A member 1)
- F10 (coagulation factor X)
- ITGB1 (integrin subunit beta 1)
